Organism: Candida albicans SC5314
Source: Gene Ontology annotations
Aspect: cellular component
Evidence codes: IEA electronic annotation

Genes annotated directly (1):
- ARP4 (Arp4p): part of, IEA

Further genes annotated to more specific terms (15):
YAF9, NBN1, ACT1, SAS2, CAALFM_C703620CA, ESA1, EAF7, TRA1, RVB1, RVB2, SWC4, EAF3, EAF6, VID21, EPL1

GO term: H4/H2A histone acetyltransferase complex
A multisubunit complex that catalyzes the acetylation of histones H4 and H2A.
Identifier: GO:0043189
Synonyms: H4/H2A HAT complex
Parent terms: is a H4 histone acetyltransferase complex
Child terms with annotated genes: NuA4 histone acetyltransferase complex (16)
